microRNA: gga-miR-6580-5p
Species: Gallus gallus
Database: miRDB v6.0
Method: targets predicted by MirTarget, scored from 50 to 100; a score above 80 is most likely real

Predicted targets, score 80 to 90 (23):
CA10, TRMT61B, KYNU, KCNK16, METTL23, IL18, ONECUT2, FGA, XKR9, RBM24, ENAH, MON2, CLCN4, NEO1, CLDN34, IQGAP2, THNSL1, SRP54, CCR2, SETBP1, SMOX, MPHOSPH6, TIFA

Predicted targets, score 90 to 100 (6):
- GLT1D1 (glycosyltransferase 1 domain containing 1)
- HSFX2 (heat shock transcription factor X2)
- AZIN1 (antizyme inhibitor 1)
- WDR72 (WD repeat domain 72)
- TBC1D8B (TBC1 domain family member 8B)
- ASB7 (ankyrin repeat and SOCS box containing 7)

Transcript models since retired from RefSeq, score 80 or more (18):
XM_004943009, XM_003641125, XM_015295865, XM_015282976, XM_015284737, XM_015284603, XM_015276339, XM_015279986, XM_015276045, XM_015284736, XM_004943012, XM_015282047, XM_015279424, XM_015282045, XM_015282822, XM_015293940, XM_015279053, XM_015275268
